DisGeNET Gene-Disease Associations
Organism: Homo sapiens
Source: Harmonizome
Gene-disease associations sourced from curated repositories, GWAS catalogues, animal models and the scientific literature

CTLA4, IL17A, IL17F, POSTN, PTPN22, RNASE3 (Allergic Rhinitis With Asthma)
FDFT1 (Squalene Synthase Deficiency)
TGFB1 (Posterior Leukoencephalopathy Syndrome)
IL6 (Steroid Withdrawal Syndrome)
IYD, SLC26A4, SLC5A5, TG, TPO (Iodide Transport Defect)
FLT4, PPP4C, TBX6 (Pulmonary Atresia With Ventricular Septal Defect)
LRPAP1 (Rare Isolated Myopia)
SMN1, SMN2, TRPV4 (Oculopharyngeal Spinal Muscular Atrophy)
ABCB6, C4BPA, CARD14, NT5C2, PRDX2, PRNP (Tendon Thickening)
BEST1, DMD, GH1, TG, TSHR (Subclinical Hyperthyroidism)
ATP2A2, NOS2, PLN, SMUG1, TNF (Stunned Myocardium)
AKR1C2, DSPP, TDP2 (Dentinogenesis Imperfecta Without Osteogenesis Imperfecta)
SMUG1, SST (Hepatic Cyst Infection)
IL10 (Lyme Carditis)
ANGPT2, SLC26A3 (Telangiectatic Focal Nodular Hyperplasia)
FGFR2 (Bent Bone Dysplasia)
CDH11 (Abnormality Of Dentin; Any abnormality of dentin. (Human Phenotype Ontology, HP_0010299))
AVP (Hypothalamic Diabetes Insipidus)
AUTS2, DEAF1, DNAJC19, GRN, MECP2, NAGLU (Repetitive Compulsive Behavior)
CRP, IL6, TNF (Acute Psychosis)
SLC1A1 (Immersion Related Epilepsy)
FLI1, HGF, KRT14 (Oesophageal Fibrosis)
GHR, GHSR, STAT3 (Short Stature, Idiopathic, Autosomal)
CARD9, CLEC7A (Candidiasis, Familial, 2)
BMP4, CCL2, GLI1, ID2, IL6, LCN2 (Congenital Ureteropelvic Junction Obstruction)
BRAF, FGF23, GPC3, MC1R, MET, NRAS (Congenital Melanocytic Nevus)
KITLG (Familial Progressive Hyper And Hypopigmentation)
CSH1, CSH2, ERCC6 (Compulsive Sexual Behaviour)
ABCB6, ABCC6, NT5E (Calcification Of Joints And Arteries)
ALB, B2M (Hypoproteinemia, Hypercatabolic)
